Relations of Homo sapiens SLC22A2 in MSigDB transcription factor motif sets, through Pathway Commons

SLC22A2 has its expression controlled by AR; FOXA1; FOXO4; JUN.